GO term: saccharopine dehydrogenase activity
Species: Xenopus tropicalis
Database: Gene Ontology annotations
Description: Catalysis of the cleavage of N6-(L-1,3-dicarboxypropyl)-L-lysine to release an amino acid (lysine or glutamate), with the concomitant reduction of an electron acceptor.
Identifier: GO:0004753
Parent terms: is a oxidoreductase activity, acting on the CH-NH group of donors, NAD or NADP as acceptor
Child terms with annotated genes: saccharopine dehydrogenase (NADP+, L-lysine-forming) activity (1); saccharopine dehydrogenase (NAD+, L-glutamate-forming) activity (1)
Aspect: molecular function
Evidence codes: IBA biological aspect of ancestor

Genes annotated directly (1):
- aass (aminoadipate-semialdehyde synthase): enables, IBA
